Organism: Homo sapiens
Source: miEAA, GO Annotations indirect mature

microRNAs (45):
hsa-miR-103a-3p hsa-miR-449c-5p hsa-miR-342-3p hsa-miR-6828-3p hsa-miR-29c-3p hsa-miR-3159 hsa-miR-4741 hsa-miR-5692a hsa-miR-2682-5p hsa-miR-335-5p hsa-miR-4687-3p hsa-miR-34b-5p hsa-miR-4283 hsa-miR-128-3p hsa-miR-6818-3p hsa-miR-3151-5p hsa-miR-181a-5p hsa-miR-6782-5p hsa-miR-96-3p hsa-miR-6893-5p hsa-miR-2681-3p hsa-miR-92a-2-5p hsa-miR-4651 hsa-miR-589-3p hsa-miR-1910-3p
hsa-miR-132-3p hsa-miR-6766-5p hsa-miR-8063 hsa-miR-4423-3p hsa-miR-29a-3p hsa-miR-6808-5p hsa-miR-6071 hsa-miR-940 hsa-miR-6511a-5p hsa-miR-15a-5p hsa-miR-4675 hsa-miR-491-5p hsa-miR-6756-5p hsa-miR-551b-5p hsa-miR-4489 hsa-miR-608 hsa-miR-185-3p hsa-miR-29b-3p hsa-miR-128-1-5p hsa-miR-16-5p

microRNA set: COP9 signalosome assembly (GO:0010387)
